# NCI-H1703

Organism: Homo sapiens
Source: Enrichr library DepMap CRISPR GeneDependency CellLines 2023
Set type: genes whose CRISPR knockout reduces the fitness of a cancer cell line
Resource: https://depmap.org/

Genes (561):
AARS2, ABHD15, ACACA, ACTR5, ADAM11, ADAMTSL4, ADRM1, ADSS2, AIFM1, ALAD, ALDOC, ALG10B, ALX3, APH1A, API5, ARF1, ARHGAP11A, ARHGAP27, ARMC5, ATP13A1, ATP23, ATP5ME, ATP5MG, ATP5MJ, ATP5PF,
ATP5PO, ATXN7L3, AURKAIP1, BAP1, BBLN, BCAR1, BCS1L, BRAP, BRAT1, BRCA2, BRD2, BTAF1, C11orf68, C17orf58, C18ORF21, C1QBP, C1QTNF4, C6orf136, C9orf78, CA5A, CACNB3, CAD, CAMLG, CARM1, CARS2,
CCDC12, CCNC, CCND2, CCP110, CDC42SE1, CDK6, CDS2, CEP135, CEP55, CEP85, CEP97, CERS2, CHCHD3, CHD1, CHTOP, CIART, CIRSR, CIT, CKAP2, CLK2, CLPB, CLUH, CMC1, CNOT11, CNOT9,
COA3, COA5, COA6, COA7, COASY, COQ2, COQ3, COQ5, COQ6, COQ7, COX10, COX11, COX14, COX18, COX19, COX4I1, COX5B, COX6B1, COX6C, COXFA4, CPAMD8, CPAP, CPOX, CREBBP, CRK,
CRYGD, CS, CSDE1, CTAGE9, CTDNEP1, CTSK, CUL2, CYC1, DARS2, DAZAP1, DCAKD, DCTN1, DDX28, DELE1, DHODH, DHX30, DLD, DLST, DMAC1, DNAAF5, DNAJC13, DNLZ, DPY30, DUSP3, EAF1,
EARS2, ECSIT, EDC4, EEFSEC, EIF2AK1, EIF3L, EIF5B, ELMO2, ELOF1, EMC1, EMC4, ENDOG, ENKD1, EPOP, ERAL1, EXOC4, EXOC8, FAF2, FAM50A, FAM91A1, FARS2, FASTKD4, FASTKD5, FDX1, FERMT2,
FH, FIS1, FKBP1A, FLII, FMNL1, FOSL1, FOXO3, FOXRED1, FUBP1, GATB, GCSH, GFM1, GFM2, GGNBP2, GJA5, GLRX5, GLS, GMNN, GOLGA6D, GPATCH1, GRSF1, GTPBP10, GTPBP3, GTPBP8, H2AC21,
HARS2, HAX1, HCCS, HEATR3, HEMK2, HEXIM1, HIGD2A, HJV, HMBS, HNRNPA1, HNRNPA1L2, HNRNPF, HSD17B10, HSD17B12, HSF1, HSP90AB1, HTRA2, IBA57, IDH3A, IGLON5, ILK, IMMP2L, IMMT, IMPDH2, INTS10,
INTS14, INTS15, IPPK, ISCA1, ITGAV, ITGB5, ITPK1, KAT2A, KATNB1, KCTD10, KDSR, KIAA1143, KIF14, KIF15, KIF18B, KIF22, KIF2C, KIFBP, KMT2B, KRTAP4-3, KRTAP5-3, LARS2, LCE3A, LCMT1, LDLR,
LEMD2, LENG8, LGALS9, LIAS, LIG3, LIPT1, LLPH, LMNA, LRRC37A3, LSM12, LST1, LYSMD1, MAEA, MAP2K3, MAPK14, MAPKAP1, MARCHF5, MCAT, MDH2, MEAF6, MED15, MED19, MED24, MED25, MEIOC,
METTL17, MIB1, MIEF1, MIMS1, MINDY1, MIOS, MIPEP, MIX23, MLX, MPV17L2, MRE11, MRM2, MRM3, MRPL1, MRPL11, MRPL12, MRPL13, MRPL14, MRPL15, MRPL16, MRPL17, MRPL18, MRPL19, MRPL2, MRPL20,
MRPL22, MRPL23, MRPL24, MRPL28, MRPL3, MRPL30, MRPL40, MRPL44, MRPL46, MRPL47, MRPL48, MRPL50, MRPL51, MRPL54, MRPL58, MRPL9, MRPS17, MRPS18B, MRPS18C, MRPS2, MRPS25, MRPS26, MRPS27, MRPS28, MRPS31,
MRPS33, MRPS35, MRPS6, MRPS7, MRPS9, MSL1, MT2A, MTERF3, MTERF4, MTF1, MTFMT, MTG1, MTIF2, MTIF3, MTO1, MTRF1, MTRF1L, MTRFR, MTX2, MZT2A, NAMPT, NARS2, NDUFA1, NDUFA10, NDUFA13,
NDUFA2, NDUFA5, NDUFA6, NDUFA8, NDUFA9, NDUFAF3, NDUFAF4, NDUFAF5, NDUFAF6, NDUFAF7, NDUFB11, NDUFB2, NDUFB4, NDUFB5, NDUFB6, NDUFB8, NDUFC1, NDUFS1, NDUFS2, NDUFS3, NDUFS7, NDUFV1, NDUFV2, NF2, NFKBIE,
NFRKB, NFU1, NFYA, NGRN, NIPBL, NOA1, NOSIP, NSRP1, NSUN3, NSUN4, NUBPL, NUDT17, NUP35, NUTM2A, OCIAD1, OMA1, OR4C46, OR4D9, OR4N2, OR7G2, PARL, PARS2, PAXIP1, PBX2, PCNT,
PDCD6IP, PDCL, PDE12, PDGFRA, PDSS1, PDZK1, PET100, PET117, PEX11B, PGM3, PHF23, PIK3CA, PIK3R4, PITRM1, PKN2, PMVK, PNISR, PNPLA8, POGZ, POLDIP3, POLG, POLG2, POLR1G, POLR2M, POLR3D,
PPA2, PPHLN1, PPIH, PPP2R2A, PRAMEF18, PRCC, PRDM10, PRDX1, PRDX2, PRKRIP1, PRORP, PRRC2A, PRRC2C, PRUNE1, PSTK, PTCD1, PTK2, PXN, PYURF, QRSL1, RABL2A, RANBP10, RANBP3, RARS2, RB1CC1,
RBM10, RBM5, RBSN, RCC1L, RFK, RHOA, RHOT1, RICTOR, RIF1, RILP, RMND1, RNASEH2A, RNASEH2C, RPIA, RPUSD3, RPUSD4, RTN4IP1, RTTN, S100A14, SAP130, SCNM1, SCO1, SCO2, SCYL1, SDHB,
SELENBP1, SEPHS2, SEPSECS, SEPTIN2, SERF2, SETDB1, SHC1, SIRT7, SLC25A19, SLC25A20, SLC25A22, SLC25A26, SLC25A38, SLC25A46, SLC25A5, SLC30A9, SLC31A1, SLC3A2, SLC4A7, SLC7A1, SLC7A5, SMARCA4, SMS, SNRNP48, SNRPA,
SP1, SP3, SPATA31A7, SPECC1L, SRRM2, SSBP1, SSBP3, STAMBP, STAT3, STX4, SUCO, TACC3, TADA1, TADA2A, TAF1D, TAF4, TAF5L, TAF6L, TAFAZZIN, TAPT1, TBC1D28, TBL1XR1, TEDC1, TEDC2, TEFM,
TFB1M, TGIF1, THOC6, TIMM17A, TIMMDC1, TKT, TLN1, TMEM11, TMEM167A, TMEM242, TMIGD1, TMSB10, TNFRSF8, TNS3, TOR2A, TPRKB, TRAF2, TRIT1, TRMT10C, TRMT6, TRNAU1AP, TROAP, TRUB2, TSEN34, TUBD1,
TUBE1, TUFM, TWF1, TWNK, TXN2, TXNRD1, UAP1, UBA6, UBE2H, UBIAD1, UBR5, UGP2, UMPS, UQCC3, UQCR10, UQCRB, UQCRQ, USE1, VCL, VPS16, VPS45, VTCN1, WARS2, WDR26, WWTR1,
YME1L1, YPEL1, ZC3H13, ZC3HC1, ZDHHC8, ZFC3H1, ZFP36L1, ZNF217, ZNF687, ZNF730, ZRANB2
